# AXIN mutants destabilize the destruction complex activating WNT signaling

Organism: Homo sapiens
Source: miEAA, miRPathDB Reactome mature

microRNAs (12):
hsa-miR-3138, hsa-miR-346, hsa-miR-4465, hsa-miR-135b-5p, hsa-miR-6505-5p, hsa-miR-16-5p, hsa-miR-4272, hsa-miR-6510-5p, hsa-miR-8068, hsa-miR-410-3p, hsa-miR-1297, hsa-miR-3977
